greater sac mesothelium
Mus musculus, Alliance of Genome Resources curated wild-type expression

Identifier: EMAPA:16887
Parent terms: is a mesothelium; part of peritoneum; part of greater sac
Child terms with annotated genes: greater sac parietal mesothelium (2); greater sac visceral mesothelium (4)
Aspect: anatomical structure

Genes expressed here (9):
- Fap (fibroblast activation protein): (TS23, RNA in situ) PMID:21267068
- Fbln2 (fibulin 2): (TS21, RNA in situ) PMID:8850569
- Fmo2 (flavin containing monooxygenase 2): (TS23, RNA in situ) PMID:21267068
- Fmod (fibromodulin): (TS23, RNA in situ) PMID:21267068
- Muc16 (mucin 16): (TS21, RNA in situ) PMID:18637025; (TS24, RNA in situ) PMID:18637025
- Sned1 (sushi, nidogen and EGF-like domains 1): (TS25, RNA in situ) PMID:15162516; (TS22, RNA in situ) PMID:15162516
- Tgm2 (transglutaminase 2, C polypeptide): (TS23, RNA in situ) PMID:21267068
- Upk1b (uroplakin 1B): (TS23, RNA in situ) PMID:21267068
- Wt1 (WT1 transcription factor): (TS18, RNA in situ) PMID:8382938

Further genes annotated to more specific terms (2):
Capn6 Stmn2
